SHISA5 (Homo sapiens): relations recorded in curated interaction databases

SHISA5 interacts with ALG2 (BioGRID) [PMID 17889823]; ARL6IP1 (IntAct/BioGRID) [PMID 32296183]; COPS5 (IntAct/BioGRID) [PMID 18230642, 18624398]; DESI1 (IntAct/BioGRID) [PMID 32296183]; HNF4A (BIND) [PMID 14988562]; HNRNPD (BioGRID) [PMID 15231747]; RIGI (BioGRID) [PMID 32513696]; SCAND1 (IntAct/BioGRID) [PMID 32296183]; SGTA (IntAct/BioGRID) [PMID 32296183]; SGTB (IntAct/BioGRID) [PMID 32296183]; TFAP2C (IntAct) [PMID 24835590]; TOP3B (BioGRID) [PMID 35748872]; TP53 (HPRD) [PMID 12135983]; TVP23B (IntAct/BioGRID) [PMID 32296183]; WWOX (IntAct) [PMID 15064722].